Organism: Mus musculus
Source: Gene Ontology annotations
Aspect: biological process
Evidence codes: IBA biological aspect of ancestor; IDA direct assay; IEA electronic annotation; IMP mutant phenotype; ISO sequence orthology; ISS sequence or structural similarity

Genes annotated directly (17):
- Zfp36l1 (zinc finger protein 36, C3H type-like 1): involved in, ISS; IEA; ISO
- Mettl1 (methyltransferase 1, tRNA methylguanosine): acts upstream of or within, ISO
- Mapt (microtubule-associated protein tau): involved in, ISO
- Fxr2 (FMR1 autosomal homolog 2): involved in, IBA
- Cpeb1 (cytoplasmic polyadenylation element binding protein 1): involved in, ISO
- Arc (activity regulated cytoskeletal-associated protein): involved in, ISS; ISO
- Kif5c (kinesin family member 5C): involved in, IMP PMID:19608740
- Fmr1 (fragile X messenger ribonucleoprotein 1): involved in, IDA PMID:18539120; IBA
- Fxr1 (FMR1 autosomal homolog 1): involved in, IBA
- Alyref2 (Aly/REF export factor 2): involved in, IDA PMID:18364396
- Hnrnpa2b1 (heterogeneous nuclear ribonucleoprotein A2/B1): involved in, IBA
- Htt (huntingtin): involved in, ISO
- Zfp36 (zinc finger protein 36): involved in, ISS; IEA; ISO
- Borcs5 (BLOC-1 related complex subunit 5): acts upstream of or within, IMP (occurs in lysosome) PMID:38600167
- Slbp (stem-loop binding protein): involved in, ISS; IBA; IEA; ISO
- Peg10 (paternally expressed 10): involved in, IDA PMID:34413232; IBA
- Qki (quaking, KH domain containing RNA binding): involved in, IEA; ISO

Genes annotated directly: involved in, IEA (5):
- Hnrnpa3 (heterogeneous nuclear ribonucleoprotein A3)
- Nxf1 (nuclear RNA export factor 1)
- Nxf2 (nuclear RNA export factor 2)
- Nxf3 (nuclear RNA export factor 3)
- Nxf7 (nuclear RNA export factor 7)

Further genes annotated to more specific terms (58):
- Alyref (Aly/REF export factor)
- Alyreffm1 (Aly/REF export factor family member 1)
- Alyreffm10 (Aly/REF export factor family member 10)
- Alyreffm3 (Aly/REF export factor family member 3)
- Casc3 (exon junction complex subunit)
- Chtop (chromatin target of PRMT1)
- Ddx19a (DEAD box helicase 19a)
- Ddx25 (DEAD box helicase 25)
- Ddx39a (DEAD box helicase 39a)
- Ddx39b (DEAD box helicase 39b)
- Eif4a3 (eukaryotic translation initiation factor 4A3)
- Eif4a3l1 (eukaryotic translation initiation factor 4A3 like 1)
- Eif4a3l2 (eukaryotic translation initiation factor 4A3 like 2)
- Eif4e (eukaryotic translation initiation factor 4E)
- Eny2 (ENY2 transcription and export complex 2 subunit)
- Fyttd1 (forty-two-three domain containing 1)
- Gle1 (GLE1 RNA export mediator)
- Iws1 (IWS1, SUPT6 interacting protein)
- Magoh (mago homolog, exon junction complex core component)
- Magohb (mago homolog B, exon junction complex core component)
- Mcm3ap (minichromosome maintenance complex component 3 associated protein)
- Mettl14 (methyltransferase 14, N6-adenosine-methyltransferase subunit)
- Mettl3 (methyltransferase 3, N6-adenosine-methyltransferase complex catalytic subunit)
- Ncbp1 (nuclear cap binding protein subunit 1)
- Ncbp2 (nuclear cap binding protein subunit 2)
- Ncbp3 (nuclear cap binding subunit 3)
- Nup107 (nucleoporin 107)
- Nup133 (nucleoporin 133)
- Nup155 (nucleoporin 155)
- Nup160 (nucleoporin 160)
- Nup214 (nucleoporin 214)
- Nup85 (nucleoporin 85)
- Nup88 (nucleoporin 88)
- Nup93 (nucleoporin 93)
- Nxt1 (NTF2-related export protein 1)
- Nxt2
- Pabpn1 (poly(A) binding protein, nuclear 1)
- Pcid2 (PCI domain containing 2)
- Poldip3 (polymerase (DNA-directed), delta interacting protein 3)
- Ran (RAN, member RAS oncogene family)
- Rasl2-9 (RAS-like, family 2, locus 9)
- Rbm15b (RNA binding motif protein 15B)
- Rbm8a (RNA binding motif protein 8a)
- Sarnp (SAP domain containing ribonucleoprotein)
- Sem1 (SEM1, 26S proteasome complex subunit)
- Srsf3 (serine and arginine-rich splicing factor 3)
- Thoc1 (THO complex 1)
- Thoc2 (THO complex 2)
- Thoc2l (THO complex subunit 2-like)
- Thoc3 (THO complex 3)
- Thoc5 (THO complex 5)
- Thoc6 (THO complex 6)
- Thoc7 (THO complex 7)
- Tpr (translocated promoter region, nuclear basket protein)
- Xpo1 (exportin 1)
- Ythdc1 (YTH domain containing 1)
- Zc3h11a (zinc finger CCCH type containing 11A)
- Zc3h11d (zinc finger CCCH-type containing 11D)

GO term: mRNA transport
The directed movement of mRNA, messenger ribonucleic acid, into, out of or within a cell, or between cells, by means of some agent such as a transporter or pore.
Identifier: GO:0051028
Parent terms: is a RNA transport
Child terms with annotated genes: mRNA export from nucleus (65)
